non-syndromic X-linked intellectual disability 19
Saccharomyces cerevisiae S288C, Alliance of Genome Resources disease annotations

A non-syndromic X-linked intellectual disability characterized by mild to moderate intellectual disability that has material basis in hemizygous or heterozygous mutation in the RPS6KA3 gene on chromosome Xp22.12.

Identifier: DOID:0112019
Synonyms: INTELLECTUAL DISABILITY, X-LINKED 19; MRX19; XLID19; X-linked intellectual developmental disorder 19; X-linked mental retardation 19
Parent terms: is a non-syndromic X-linked intellectual disability; is a X-linked dominant disease
Evidence codes: IEA electronic annotation

Associated genes (1):
- YPK3 (putative protein kinase YPK3): implicated via orthology, IEA based on RPS6KA3 (Hsa)
